TMOD3
Homo sapiens, Enrichr library BioPlex 2017

Set type: proteins that physically interact with the named protein or belong to its complex
Resource: http://bioplex.hms.harvard.edu/

Genes (36):
ACTA2, ACTB, ACTBL2, ACTC1, ALAS1, BDH2, COBL, DOCK7, ENAH, FBXO34, FECH, FLII, GSN, INF2, KAT14, LONP2, LRCH3, LRRFIP1, LRRFIP2, MEIS2, MYO5A, MYO5B, MYO5C, PBX2, PBX3,
PHACTR2, POTEI, PRPF3, PRPF4, SCIN, SPIRE1, SPIRE2, SSH1, SVIL, TBC1D4, TWF2
